E2F4
Homo sapiens, miEAA, NPInter mature

microRNAs (6):
hsa-miR-185-3p hsa-miR-615-3p hsa-miR-543 hsa-miR-23b-3p hsa-miR-532-3p hsa-miR-4252
